thiamine-responsive megaloblastic anemia syndrome
Caenorhabditis elegans, Alliance of Genome Resources disease annotations

A syndrome that is characterized by megaloblastic anemia, non-type I diabetes mellitus, and sensorineural deafness where the anemia and sometimes diabetes is repsonsive to high doses of thiamine, and that has material basis in homozygous mutation in the solute carrier family 19 member 2 (SLC19A2) gene on chromosome 1q24.

Identifier: DOID:0090117
Synonyms: Abboud syndrome; Rogers syndrome; SLC19A2-RELATED CONDITION; thiamine metabolism dysfunction syndrome 1; thiamine metabolism dysfunction syndrome 1 (megaloblastic anemia, diabetes mellitus, and deafness type); thiamine-responsive anaemia syndrome
Parent terms: is a autosomal recessive disease; is a thiamine deficiency disease; is a sensorineural hearing loss; is a megaloblastic anemia; is a syndrome; is a diabetes mellitus
Evidence codes: IEA electronic annotation; ISO sequence orthology

Associated genes (3):
- folt-1 (Folate transporter 1): implicated via orthology, IEA based on SLC19A2 (Hsa), Slc19a2 (Mmu)
- folt-2 (Folate-like transporter 2): implicated, ISO PMID:17475669 | implicated via orthology, IEA based on Slc19a2 (Mmu)
- folt-3 (Folate-like transporter 3): implicated via orthology, IEA based on Slc19a2 (Mmu)
